increased circulating adrenaline level
Mus musculus, Mouse Genome Informatics, Mammalian Phenotype annotations of single-gene genotypes

greater than the normal concentration in the blood of a catecholamine hormone that stimulates the adrenergic receptors and that causes systemic vasoconstriction and gastrointestinal relaxation, stimulates the heart, and dilates bronchi and cerebral vessels

Identifier: MP:0005662
Synonyms: increased circulating epinephrine level
Parent terms: is a abnormal circulating adrenaline level; is a increased circulating hormone level; is a increased adrenaline level

Genes whose perturbation gives this phenotype (8):
- Vgf (VGF nerve growth factor inducible): Vgf<tm1Vlcg>/Vgf<tm1Vlcg> PMID:24497580
- Slc6a2 (solute carrier family 6 (neurotransmitter transporter, noradrenalin), member 2): Slc6a2<tm1.1Mkh>/Slc6a2<tm1.1Mkh> PMID:23580201
- Chga (chromogranin A): Chga<tm1Skmt>/Chga<tm1Skmt> PMID:16007257; Chga<tm1Skmt>/Chga<+> PMID:16007257
- Nppa (natriuretic peptide type A): Nppa<tm1Unc>/Nppa<tm1Unc> PMID:10484477
- Acvrl1 (activin A receptor, type II-like 1): Acvrl1<tm1Enl>/Acvrl1<+> PMID:26398936
- Vav3 (vav guanine nucleotide exchange factor 3): Vav3<tm1Xrb>/Vav3<tm1Xrb> PMID:16767097
- Vav2 (vav guanine nucleotide exchange factor 2): Vav2<tm1Tnr>/Vav2<tm1Tnr> PMID:17202406
- Fto (FTO alpha-ketoglutarate dependent dioxygenase): Fto<tm1Urt>/Fto<tm1Urt> PMID:19234441
